IKZF1 (IKAROS family zinc finger 1)
Homo sapiens, ChEA3 tissue library, other lower GI

Content: genes co-expressed with the factor in samples of this tissue

Co-expressed genes (300):
PTPRC, PRKCB, DOCK2, CYBB, RASSF5, FYB1, TAGAP, CD69, CYTIP, WDFY4, AOAH, PPP1R16B, BIN2, GIMAP8, GIMAP6, DOCK8, NCKAP1L, PIK3CG, TNFSF8, IL10RA, IL7R, STK17B, GVINP1, ARHGAP30, MS4A7,
GIMAP4, CD53, MS4A6A, CYRIB, CTLA4, P2RY13, MRC1, SLAMF1, CMKLR1, PTPRE, HCLS1, FLI1, CSF2RB, ICOS, RGS18, CYLD, JAML, MCL1, ARHGEF6, LCP1, CTSS, B2M, EVI2A, RCSD1, SELL,
GOLGA5P1, MS4A4A, UGCG, CD244, STAT1, LYN, PLSCR1, ARHGAP9, GPRIN3, DOCK10, FGD3, INPP5D, VCAM1, ST8SIA4, GAB3, HECA, THEMIS, GPR183, SSH2, LCP2, EVI2B, C12orf42, TLR1, CYRIA, ETS1,
BCL11B, PPP1R15B, RAP1B, FLT1, BTK, IRF8, SAMD9, LRRK2, SAMSN1, GIMAP5, PARP9, PARP14, PICALM, MMRN1, MGAT4A, MFSD1, CCL19, PROX1, MYO1G, GCSAM, AHR, RAPGEF5, DPYD, GPR34, MARCHF1,
CD86, BACH1, CCR2, WIPF1, JAK2, RGS1, HLA-DRA, UBASH3A, ARHGAP25, ENPP2, SAMD9L, PIK3AP1, P2RY10, SLA, RIMBP3C, PIK3R5, DTX3L, CELF2, KDM7A, IL16, CD300LF, RPS6KA3, TGFBR1, RNF149, KBTBD8,
CR2, RAB8B, PCGF5, PLEK, CEMIP2, FLT3, TRAF3IP3, S1PR1, ITPR1, DDX60, PARP15, CREBL2, RNF145, APOL6, VCPIP1, GCH1, LAPTM5, TRAT1, MCTP1, CD93, YPEL2, CLEC9A, USP38, SMAP2, MBNL1,
CCR1, ACTR3, ARPC5, PARVG, GNA13, FGD2, PFKFB3, CAB39, HCK, NCF4, ATP8B4, FCRL1, SRGN, TNFSF11, ALOX5, CD163L1, TREML2, AD000091.3, MXD1, SKIL, DENND2D, WTAP, SGMS1, DNAJC3, TNFAIP8,
ARHGDIB, PLCG2, ITGB2, CD247, USP15, NEK7, CCR7, STX7, SLAMF7, OSBPL10, RP3-340H11.2, ATP13A3, TLR8, MS4A1, UBR2, MPP7, CMAHP, DNASE1L3, EDEM1, KBTBD2, PECAM1, IL13RA1, MORC3, CNOT6L, RNF19B,
CCL20, RDH10, ADGRE4P, FOXN2, USP12, AGFG1, STEAP2, PAX5, CD2, CR1, CSNK1G3, TRGC2, TGFBR2, ARAP2, C1GALT1, MBNL3, INPP4A, PRKCH, CD163, C3AR1, NR3C1, EDEM3, FCHSD2, PLLP, NT5C3A,
SDCBP, CDK17, AC013264.1, GBP3, IL18RAP, SIRPG, FCRLA, PLCB2, H2AC18, CD47, CASP5, CASP3, SERINC1, PGM2, WASHC4, SMCHD1, DMXL2, LBR, CASP1, MAPK14, SLC9A9, MPEG1, KLRB1, ADCY9, RASSF3,
TRAPPC8, CSF1R, SNX2, ADGRE3, ESYT2, FMN1, PTPN22, GBP5, CTD-2192J16.24, RP11-456P18.2, NFKBIZ, CYTH4, FCGR1CP, IPMK, RGPD8, PARP8, EGLN1, PLAC8, IL18R1, CPEB4, STAP1, TDRD7, STAB1, VAPA, CLEC2D,
ATP11B, CSGALNACT1, LNPEP, RP11-848G14.5, PTPRJ, TRGC1, HHEX, KLF3, HIPK1, EEIG2, DOCK4, PREX1, IRAG2, CYP7B1, ENTHD1, DAPP1, IL22, TIFAB, GIMAP1-GIMAP5, GFI1, ABHD3, NAIP, SELENOI, PCNX1, ELF1
